# cobalt ion binding

Organism: Xenopus tropicalis
Source: Gene Ontology annotations
Aspect: molecular function
Evidence codes: IEA electronic annotation

Binding to a cobalt ion (Co2+).

Genes annotated directly (1):
- XB5950266 (allantoinase, mitochondrial-like): enables, IEA

Identifier: GO:0050897
Synonyms: Co ion binding; cobalt binding
Parent terms: is a transition metal ion binding
